Organism: Homo sapiens
Source: ChEA3 tissue library, fibroblast
Content: genes co-expressed with the factor in samples of this tissue

Co-expressed genes (300):
OR5P2, RP3-344J20.1, OR5P4P, CTC-436P18.5, CDRT15P1, SKIDA1, PCYT1B, UBE2V1P6, OR5E1P, AC024082.3, JAKMIP2, ADCYAP1R1, PPP1R9A, ICA1, TMEM33, ASGR1, AQR, RP11-214O14.1, RND2, AC012066.1, PALS2, SLC16A10, GAN, AC004019.10, STAR,
PAIP2B, KLRK1, NPFFR1, MOBP, PCBD2, NANOGP1, RP1-296G17.3, KB-1980E6.2, MAS1, CD180, SHISA9, RP5-928E24.4, CARMIL1, SACK1F, LGI1, ABTB3, FAM124A, EMCN, RP11-333E13.4, PROCA1, RIPPLY3, MEIOC, C10orf90, RND1, FOXI2,
GSTO2, RAB11FIP4, SLITRK2, ATP8A2, SRARP, SCLY, CRB1, PSD4, ZNF165, RBBP8P1, KRTAP4-16, GDF7, RP11-350E12.5, GAD2, AICDA, FAR2P1, TCEANC, NDRG2, UCN3, HMCN2, POU5F1B, STRN3, ATXN3, RIMS3, CTD-2062F14.2,
RP11-1348G14.7, CRX, C6orf132, ZNG1E, SALL4, LMOD2, AC074141.3, CCDC170, OR7E148P, NOVA1, C2orf68, IFNL3P1, SACK1H, AFF2, DNMT3A, FAM110D, RP11-329N22.2, TERF1, KLF15, APOA2, PRKCB, FZD3, RAB3C, ANKRD34A, ADAMTS18,
MYH14, B3GALT1, SPMIP5, HS3ST3B1, ARHGAP8, APOOL, NACAP6, RP11-638L3.4, ARK2C, IGSF1, AP1S3, PDK1, SPTSSB, MYH7B, RP11-311P8.2, ITGAX, JADE1, MIR9-1HG, ZNF286A, CICP27, NANOG, DPEP3, PHF21B, ACVR2B, RBM47,
HNF1B, FUT2, TRMT9B, SLC15A2, ZNF688, TBR1, PHACTR3, BCL10, INO80C, ALOX12P2, RPLP0P2, AC092638.2, NBEAP1, GABRA3, LCK, CCDC141, ALG14, ADPRHL1, TMEM170A, SCG3, TSPAN32, PRSS30P, TCERG1, CDC42SE2, HS3ST4,
ANKRD18CP, FOXB1, TFCP2L1, DGAT2, FLVCR1, AFMID, PPIAL4G, ZNF285, CARMIL3, PLEKHG4B, L1TD1, PEAK3, NTNG2, TESPA1, GBGT1, ERLIN2, ZBTB44, ANO5, FGF19, GABRA1, GPR157, TMEM41A, RSL24D1P9, RPS6KA6, PRKN,
PLP1, AC002429.5, UBE3D, WNK3, KDM3B, TET1, MTPAP, PPIE, PGBD5, TERF2, TMPRSS11B, CRIPT, SYT2, RPEP1, RIMS2, TAS2R4, MAFA, PATJ, BAG4, CHST6, VASH2, ABHD12B, STAC2, CECR2, SLC12A5,
SBK1, HIF3A, NOVA2, ZNF483, B3GNT7, DCAKD, ARID2, DOCK8, HDAC1P2, RP13-128O4.3, FHDC1, PAX6, TMPRSS13, AASS, AGO1, RP11-252A24.2, CHDH, KSR2, PCDH11X, HMGB3, GRIA4, CRIPTO, RP11-217O12.1, FAM197Y8, ZNF19,
RHOH, ABC7-42418200C9.1, XPNPEP3, FBXO48, ARHGEF9, ERBB3, NDE1P2, SUCLG2P4, CSPG5, AC008686.1, ADRB1, RD3, KNOP1, PROSER3, HSD17B7, DPPA5, DOK2, MYO5C, POU2F1, POU2F3, TAF8, CTC-479C5.12, RBFOX3, TTC39C, PIF1,
OR8B5P, PHACTR1, ALDH6A1, ASPA, USP44, TNIP3, ATP1B2, OR52H1, PTCHD1, DCHS2, ADGRV1, CLDN3, PPP2R2C, AC083899.1, ADCY2, AC004386.4, B3GAT1, SH2D3A, FGFR2, SLC30A7, SIX3, CRIP3, AGBL2, GCNT2, FGD5,
ASRGL1, BICC1, USP27X, PXYLP1, ESRP1, TPTEP1, GPLD1, PCDHA10, PLGLA, TBC1D7, RAB39A, PSPN, PLEKHH1, ZIC2, POU4F2, LILRA5, SLC39A10, U40455.1, MDM4, MRPL42, ADD2, GPR83, SKIL, DNAJB5P1, VSIG10

Transcription factor: BCL11A (BCL11 transcription factor A)
